Organism: Danio rerio
Source: Gene Ontology annotations
Aspect: molecular function
Evidence codes: IEA electronic annotation; ISS sequence or structural similarity

Genes annotated directly (1):
- cpt2: enables, ISS; IEA

GO term: carnitine O-octanoyltransferase activity
Catalysis of the reaction: (R)-carnitine + octanoyl-CoA = CoA + O-octanoyl-(R)-carnitine.
Identifier: GO:0008458
Parent terms: is a carnitine O-acyltransferase activity
